# regulation of acetyl-CoA biosynthetic process from pyruvate

Organism: Mus musculus
Source: miEAA, miRPathDB GO Biological process mature

microRNAs (5):
- mmu-miR-151-5p
- mmu-miR-1936
- mmu-miR-3074-2-3p
- mmu-miR-5110
- mmu-miR-697
